# ATL1

Organism: Homo sapiens
Source: miEAA, miRTarBase mature

microRNAs (3):
- hsa-let-7f-5p
- hsa-miR-9-5p
- hsa-miR-335-5p
